Organism: Homo sapiens
Source: Rat Genome Database disease ontology annotations
Evidence codes: EXP inferred from experiment; IAGP association of genotype and phenotype; ISS sequence or structural similarity

Genes annotated directly (5):
- USH2A-AS1 (USH2A antisense RNA 1): IAGP from ClinVar PMID:28492532
- USH2A (usherin): EXP from CTD PMID:15025721; IAGP from ClinVar; IAGP from OMIM; 78 more | susceptibility, IAGP PMID:10729113; IAGP PMID:9624053
- CDH23 (cadherin related 23): IAGP from ClinVar PMID:12075507
- PDZD7 (PDZ domain containing 7): EXP from CTD; IAGP from OMIM; IAGP from ClinVar PMID:20440071; 2 more
- RYR1 (ryanodine receptor 1): IAGP from ClinVar PMID:25741868

Disease: Usher syndrome type 2A
An Usher syndrome type 2 characterized by moderate to severe sensorineural hearing loss, mainly affecting perception of high frequency sounds and progressive retinitis pigmentosa that has material basis in homozygous or compound heterozygous mutation in the USH2A gene on chromosome 1q41.
Identifier: DOID:0110838
Synonyms: USH2A; Usher syndrome, type IIA
Parent terms: is a Usher syndrome type 2
